Curated Gene Ontology annotations of one organism
Evidence codes: EXP inferred from experiment; IDA direct assay; TAS traceable author statement

lipid catabolic process (biological process, GO:0016042)
- P00625 (Acidic phospholipase A2 DE-I): involved in, IDA PMID:22115990

phospholipid metabolic process (biological process, GO:0006644)
- P00625: involved in, IDA PMID:22115990

A2-type glycerophospholipase activity (molecular function, GO:0004623)
- P00625: enables, IDA PMID:22115990

extracellular region (cellular component, GO:0005576)
- P20005 (Thrombin-like enzyme okinaxobin-1): located in, EXP PMID:7725319
- P00625: located in, TAS PMID:22115990

host extracellular region (cellular component, GO:0043655)
- P00625: located in, TAS PMID:22115990

Organism: Ovophis okinavensis
